Organism: Homo sapiens
Source: miEAA, miRTarBase mature

microRNAs (107):
- hsa-miR-106a-5p
- hsa-miR-106b-5p
- hsa-miR-1224-3p
- hsa-miR-1234-3p
- hsa-miR-1237-3p
- hsa-miR-1248
- hsa-miR-128-3p
- hsa-miR-1304-3p
- hsa-miR-1306-5p
- hsa-miR-1307-3p
- hsa-miR-1470
- hsa-miR-150-5p
- hsa-miR-17-5p
- hsa-miR-186-3p
- hsa-miR-18a-3p
- hsa-miR-1913
- hsa-miR-1915-3p
- hsa-miR-20a-5p
- hsa-miR-20b-5p
- hsa-miR-2116-3p
- hsa-miR-212-5p
- hsa-miR-216a-3p
- hsa-miR-2276-3p
- hsa-miR-27a-3p
- hsa-miR-27b-3p
- hsa-miR-302a-3p
- hsa-miR-302b-3p
- hsa-miR-302c-3p
- hsa-miR-302d-3p
- hsa-miR-302e
- hsa-miR-3159
- hsa-miR-324-3p
- hsa-miR-3667-3p
- hsa-miR-3681-3p
- hsa-miR-3692-5p
- hsa-miR-372-3p
- hsa-miR-373-3p
- hsa-miR-3934-5p
- hsa-miR-4273
- hsa-miR-4284
- hsa-miR-4287
- hsa-miR-4448
- hsa-miR-4469
- hsa-miR-4638-5p
- hsa-miR-4667-3p
- hsa-miR-4677-5p
- hsa-miR-4685-3p
- hsa-miR-4707-3p
- hsa-miR-4713-5p
- hsa-miR-4726-3p
- hsa-miR-4757-5p
- hsa-miR-498-5p
- hsa-miR-5088-3p
- hsa-miR-5089-5p
- hsa-miR-512-3p
- hsa-miR-5193
- hsa-miR-519d-3p
- hsa-miR-520a-3p
- hsa-miR-520b-3p
- hsa-miR-520c-3p
- hsa-miR-520d-3p
- hsa-miR-520e-3p
- hsa-miR-520g-3p
- hsa-miR-520h
- hsa-miR-526b-3p
- hsa-miR-532-3p
- hsa-miR-552-3p
- hsa-miR-574-5p
- hsa-miR-592
- hsa-miR-593-3p
- hsa-miR-595
- hsa-miR-597-5p
- hsa-miR-6071
- hsa-miR-619-5p
- hsa-miR-626
- hsa-miR-629-3p
- hsa-miR-6504-3p
- hsa-miR-6506-5p
- hsa-miR-6722-5p
- hsa-miR-6734-3p
- hsa-miR-6739-3p
- hsa-miR-6741-3p
- hsa-miR-6744-3p
- hsa-miR-6749-3p
- hsa-miR-6764-5p
- hsa-miR-6778-3p
- hsa-miR-6817-3p
- hsa-miR-6818-3p
- hsa-miR-6828-3p
- hsa-miR-6840-3p
- hsa-miR-6867-3p
- hsa-miR-6867-5p
- hsa-miR-6868-3p
- hsa-miR-6873-3p
- hsa-miR-6876-3p
- hsa-miR-6878-3p
- hsa-miR-6882-3p
- hsa-miR-6882-5p
- hsa-miR-6890-3p
- hsa-miR-6895-3p
- hsa-miR-7107-5p
- hsa-miR-7110-3p
- hsa-miR-7151-3p
- hsa-miR-7156-5p
- hsa-miR-8070
- hsa-miR-93-3p
- hsa-miR-93-5p

microRNA set: MYO1F
